# KDR (kinase insert domain receptor)

Organism: Homo sapiens
Source: KEA3, ARCHS4.coexp library
Content: genes co-expressed with the kinase across public RNA-seq samples

Co-expressed genes (300):
SERPINH1, TJP1, TGFBR2, GASK1B, CEMIP2, EGFLAM, DOCK6, CALCRL, CYYR1, IGDCC3, TIE1, TEAD2, KIF26A, PHACTR1, NID2, CCM2L, ERG, BCL6B, EPHB4, DYSF, TMEM255B, SMTN, ADGRF5, COL4A1, TSPAN9,
RPS6KA2, SELENON, LDB2, FAM171A1, EGFL7, ADGRL4, SOX18, F11R, NQO1, ESAM, GPR4, NECTIN2, WWTR1, FCN3, TLNRD1, EFCAB14, HEY1, SEPTIN2, LPL, EHD4, PDGFB, NPR1, PXDN, COL4A2, ADCY4,
PLEKHG1, AFDN, HTR1B, TP53TG3GP, ITGB1, NRP2, CLEC14A, ETS1, FERMT2, SEPTIN10, VAT1, LAMB1, DCHS1, SHC1, SLC16A1, MSN, TRIM71, VWF, RDX, KANK3, WWC2, DOCK9, APLN, ANGPT2, PEAR1,
ARHGAP28, RASIP1, IGF2BP3, CGNL1, F2RL2, PROCR, LRIG3, FLI1, USP22, SIPA1L2, NOS3, LUZP1, RGS3, ECE1, CPNE2, VWFP1, RHOJ, HDAC7, TFPI, HSPG2, UNC5B, TXNDC5, NHERF2, PLK2, LAMC3,
GALNT1, SLC27A3, CDK17, EFEMP1, FGD5, MPDZ, BPNT2, GNAI2, ADAM10, OIT3, SEMA4C, PREX2, SHE, ADGRA2, HECW2, ACKR5, N4BP3, EPAS1, ARAP3, PABPC4L, HSPA12B, GJA1, ITGAV, SP6, CHST1,
GDPD5, FSCN1, SPRY4, ADGRL2, TAOK2, BMX, GRK5, FRAS1, FBLIM1, MTMR2, ADAMTS9, SEMA3G, TJP2, ADAMTS7, FAR2, NYNRIN, TRPM1, THSD1, DOCK1, JCAD, LAMB2, CPXM1, MMRN1, PBX2, FBXL7,
EMCN, PODXL, RHOB, ENPP1, FKBP1A, GIPC3, EPB41L2, IGFBP4, ITGA1, NRP1, SCARF1, TNS2, EXOC3L2, MYO1C, SEC14L1, DLC1, SOX17, IL6ST, GJA4, SASH1, ITGA9, PTPRM, GNA14, TPM4, NID1,
APP, SOX7, ARHGAP29, APLNR, MYH10, LAMA4, DOK4, TSPAN18, JAG2, HYAL2, MCAM, LRRN4, RAI14, APLP2, COLEC12, CD93, PPFIBP1, RAMP2, MYCT1, LAMC1, FURIN, PTP4A3, MMP15, RALB, FLT1,
SHANK3, PIK3C2B, TANC1, FAM43A, PALM2AKAP2, THBD, KLHL4, GPR143, DLL4, HHIP, MYH9, GJA5, GIMAP8, F2R, SPTBN1, MDFI, TEK, LRRC32, IGF2BP1, PLCG1, DCBLD1, PCDH1, FLT4, HEY2, ECSCR,
PRND, PTPRG, PECAM1, CTNND1, TP53I11, CD34, ATP11A, EXOC3L1, PLVAP, DAB2IP, CD276, CTNNA1, MMRN2, MAPK11, SMAD6, NOTCH1, LAPTM4B, BCAR1, ARHGAP31, CDC42BPB, ENG, MMP14, PLXNA2, DAB2, PIK3C2A,
PRTG, FGFR1, MAP4K4, COL15A1, CRIM1, PLXND1, ESM1, COL18A1, SH3D19, EOGT, FZD4, ACVRL1, SHROOM4, GPR161, GRB10, NDST1, FAT4, RASGRP3, AFAP1L1, PCDH12, ROBO4, ELK3, CTNNB1, DIPK1B, JAM3,
CLIC4, ALPK3, PMP22, EFNB2, YES1, PPM1F, VASH1, TM4SF18, DOCK4, SEMA3F, CAVIN1, ITGA5, SEMA6A, CDH5, PTPRB, FIGNL2, LIN28A, SPIN4, LIFR, PRCP, NOTCH4, COL4A5, LYVE1, FAM124B, TMEM88
